microRNA: rno-miR-150-3p
Species: Rattus norvegicus
Database: miRDB v6.0
Method: targets predicted by MirTarget, scored from 50 to 100; a score above 80 is most likely real

Predicted targets, score 80 to 90 (25):
Ammecr1l, Arpp21, Bdnf, Copb1, Enpp2, Fbxo5, Isca1, Lpar4, Lrba, Mafg, Meox2, Mpp3, Nr3c2, Pcdha4, Plpp2, Ptbp3, Ptpn13, Senp8, Slc17a6, Slc44a1, Ube2d2, Ube2g1, Ugt2b35, Wdr44, Zbtb4

Predicted targets, score 90 to 100 (15):
- Arhgef2 (Rho/Rac guanine nucleotide exchange factor 2)
- Cdh2 (cadherin 2)
- Ddias (DNA damage-induced apoptosis suppressor)
- Dyrk1b (dual specificity tyrosine phosphorylation regulated kinase 1B)
- Ehf (ets homologous factor)
- Fth1 (ferritin heavy chain 1)
- Gpr155 (G protein-coupled receptor 155)
- Mafb (MAF bZIP transcription factor B)
- Pdk1 (pyruvate dehydrogenase kinase 1)
- Plagl1 (PLAG1 like zinc finger 1)
- Ptp4a1 (protein tyrosine phosphatase 4A1)
- Slc38a2 (solute carrier family 38, member 2)
- Tmem150a (transmembrane protein 150A)
- Tmem179b (transmembrane protein 179B)
- Zfp217 (zinc finger protein 217)
